# ubiquitin activating enzyme activity

Organism: Aspergillus nidulans FGSC A4
Source: Gene Ontology annotations
Aspect: molecular function
Evidence codes: IBA biological aspect of ancestor; IEA electronic annotation

Catalysis of the reaction: E1 + ubiquitin + ATP--> E1-ubiquitin + AMP + PPi, where the E1-ubiquitin linkage is a thioester bond between the C-terminal glycine of Ub and a sulfhydryl side group of an E1 cysteine residue. This is the first step in a cascade of reactions in which ubiquitin is ultimately added to a protein substrate.

Genes annotated directly (1):
- ubaA (E1 ubiquitin-activating protein ubaA): enables, IBA; IEA

Identifier: GO:0004839
Parent terms: is a ubiquitin-like modifier activating enzyme activity
